Regulator: Dr1 (down-regulator of transcription 1)
Species: Mus musculus
Database: RegNetwork

Targets (10):
- Kat14 (lysine acetyltransferase 14)
- Kat2a (K(lysine) acetyltransferase 2A)
- Kat2b (K(lysine) acetyltransferase 2B)
- Map3k7 (mitogen-activated protein kinase kinase kinase 7)
- Mbip (MAP3K12 binding inhibitory protein 1)
- Pole4 (polymerase (DNA-directed), epsilon 4 (p12 subunit))
- Sgf29 (SAGA complex associated factor 29)
- Tbp (TATA box binding protein)
- Yeats2 (YEATS domain containing 2)
- Zzz3 (zinc finger, ZZ domain containing 3)
